Organism: Sus scrofa
Source: Gene Ontology annotations
Aspect: molecular function
Evidence codes: IEA electronic annotation

Genes annotated directly (1):
- PNPLA1 (patatin like phospholipase domain containing 1): enables, IEA

GO term: omega-hydroxyceramide transacylase activity
Catalysis of the reaction: an N-(omega-hydroxy-ultra-long chain fatty acyl)-sphingoid base + a (9Z,12Z)-octadecadienoyl-containing triacyl-sn-glycerol = an N-[omega-(9Z,12Z-octadecadienoyloxy)-O-ultra-long chain fatty acyl]-sphingoid base + a diacylglycerol.
Identifier: GO:0106341
Parent terms: is a acyltransferase activity, transferring groups other than amino-acyl groups
